Organism: Escherichia coli K-12
Source: Gene Ontology annotations
Aspect: cellular component
Evidence codes: IEA electronic annotation; ISO sequence orthology

Genes annotated directly (1):
- fliE (flagellar protein FliE): located in, IEA; ISO PMID:1551848

Genes annotated directly: located in, IEA (17):
- flgB (flagellar basal-body rod protein FlgB)
- flgC (flagellar basal-body rod protein FlgC)
- fliN (flagellar motor switch protein FliN)
- flgI (flagellar P-ring protein)
- fliR (flagellar biosynthesis protein FliR)
- fliG (flagellar motor switch protein FliG)
- fliQ (flagellar biosynthesis protein FliQ)
- fliP (flagellar biosynthesis protein FliP)
- flgE (flagellar hook protein FlgE)
- fliM (flagellar motor switch protein FliM)
- ycgR (flagellar brake protein YcgR)
- flgH (flagellar L-ring protein)
- flgG (flagellar basal-body rod protein FlgG)
- fliL (flagellar protein FliL)
- fliO (flagellar biosynthesis protein FliO)
- fliF (flagellar basal-body MS-ring and collar protein)
- flgF (flagellar basal-body rod protein FlgF)

Further genes annotated to more specific terms (8):
cheY, flhA, flhB, fliH, fliI, fliJ, motA, motB

GO term: bacterial-type flagellum basal body
One of the three major substructures of the bacterial-type flagellum, the basal body is embedded in the cell envelope (the plasma membrane, peptidoglycan cell wall, and, if one is present, the outer membrane); it houses the secretion apparatus that exports the more distal components and the flagellar motor.
Identifier: GO:0009425
Synonyms: flagellin-based flagellum basal body
Parent terms: is a cellular anatomical structure; part of bacterial-type flagellum
Child terms with annotated genes: bacterial-type flagellum basal body, MS ring (1); bacterial-type flagellum basal body, C ring (4); bacterial-type flagellum basal body, rod (7); bacterial-type flagellum motor (6); bacterial-type flagellum secretion apparatus (9)
